Organism: Candida tropicalis MYA-3404
Source: Gene Ontology annotations
Aspect: molecular function
Evidence codes: IEA electronic annotation

Genes annotated directly (1):
- CTRG_05716: enables, IEA

Further genes annotated to more specific terms (30):
- ADA2 (chromatin-binding transcription regulator)
- ATF1 (Atf1p)
- CAT2 (carnitine O-acetyltransferase)
- CTRG_00213 (peptide alpha-N-acetyltransferase)
- CTRG_00604 (uncharacterized protein)
- CTRG_00672 (uncharacterized protein)
- CTRG_01505 (N-acetyltransferase)
- CTRG_02561 (alcohol O-acetyltransferase)
- CTRG_02815 (deubiquitination module subunit)
- CTRG_03485 (uncharacterized protein)
- CTRG_03721
- CTRG_03843 (uncharacterized protein)
- CTRG_04220 (peptide alpha-N-acetyltransferase complex B subunit)
- CTRG_05814 (peptide alpha-N-acetyltransferase complex A subunit)
- ELP3 (Elongator subunit)
- ESA1
- GCN5
- GNA1 (glucosamine 6-phosphate N-acetyltransferase)
- HAT1
- HAT2 (Hat2p)
- HPA2 (D-amino-acid N-acetyltransferase)
- LAT1
- MET2 (homoserine O-acetyltransferase)
- NAT4 (Nat4p)
- NAT5 (peptide alpha-N-acetyltransferase subunit)
- NGG1
- NGS1 (Ngs1p)
- RTT109
- SAS2 (Sas2p)
- SPT10 (Spt10p)

GO term: acetyltransferase activity
Catalysis of the transfer of an acetyl group to an acceptor molecule.
Identifier: GO:0016407
Synonyms: acetylase activity
Parent terms: is a acyltransferase activity, transferring groups other than amino-acyl groups
Child terms with annotated genes: N-acetyltransferase activity (23); O-acetyltransferase activity (6); S-acetyltransferase activity (1)
